chemical compound accumulation: increased (nicotinamide)
Saccharomyces cerevisiae S288C, Saccharomyces Genome Database phenotype annotations

Parent terms: is a chemical compound accumulation: increased

Genes whose perturbation gives this phenotype (1):
- LDH1 (triacylglycerol lipase): null, classical genetics, levulinic acid (100mM), 1.04-fold upregulation of the NAD+ intermediate nicotinamide in the null mutant relative to wt after PMID:40569450
